Set: hsa-miR-4723-3p
Species: Homo sapiens
Database: Harmonizome dataset TargetScan Predicted Conserved microRNA Targets
Link: http://www.targetscan.org/cgi-bin/targetscan/vert_70/targetscan.cgi?mirg=hsa-miR-4723-3p
Set type: microRNA
Association: target gene-microRNA associations predicted using conserved miRNA seed sequences
Measurement: association by computational motif search

Genes (260):
CDH11, BCL2L2-PABPN1, PABPN1, DERL2, NRG3, LRP11, VPS37A, APOLD1, ZNF618, RUNDC3A, CYRIA, DNAJC5G, SMAP2, OPRK1, SPEM1, GMEB2, ARL11, LPAR3, SETD3, IGLON5, FBXL16, IGFBP5, ELMO1, SSH1, SFMBT1,
RETREG3, LRIF1, TBL2, TSEN2, TSEN54, LPAR1, EFTUD2, FOXE1, C22orf46P, PDZD11, KIF3B, GRAP, TAGLN3, KCNQ5, RNF216, SMG7, BRPF3, PHF8, UBE3D, TCEANC2, AGAP1, S100A14, TEAD3, DET1, PHKA1,
RXFP3, SPEG, PRMT5, CHP1, TMEM268, RAB3B, CHD3, GFOD2, SPIRE1, PLPPR5, PDSS2, USF2, SLC2A3, SLC39A14, PRELID2, P2RY2, ZC3HAV1L, RRN3, C15orf62, SLC6A2, C20orf202, SELE, ZC3H10, UBXN10, ZNF516,
HK2, SDK1, DTX3L, NR2F2, IMPDH1, TASL, ZSWIM6, GDA, SH2D1B, RHOBTB2, AMER1, PLEKHG7, PUS10, DENND11, MGRN1, UBE3A, CLIC2, NAA50, ZSCAN20, ARL3, RAB11FIP4, RAD50, APOA5, A4GALT, KMT2D,
POU3F1, TSPAN9, EWSR1, ADAR, FOSB, YES1, DENR, PNPO, AIF1L, HOXC4, LINC01565, GLIS2, KRT77, SLC25A30, NCBP3, BCL6, PPP2R2A, ABR, RXRA, AMIGO1, HNRNPA2B1, PDS5A, A4GNT, RASD2, PRRX1,
GRIN2B, AARD, ARL5A, KPNB1, ELP3, MAP2K4, FBXO32, LIMCH1, MAPK1, ESR1, ELAPOR1, HYCC2, NEUROD2, ANHX, SLC38A4, GLP1R, TRIM66, ZNF322, SPRY3, RREB1, ASCL4, PATJ, WIPI2, CFAP92, ARID2,
LARP1, IQSEC2, GPATCH8, SHISA9, RAB8A, TMEM221, FGF1, HNRNPA1, SNTA1, CANX, FNIP2, USP4, SYS1, PDE3B, ARF3, GABBR2, FAM131B, ELFN2, STAG2, GPC2, TENM4, TMTC2, AFF1, USP20, PFDN1,
CSMD2, AFF3, UBE2W, PIP4K2C, POU2F2, CCR5, CCER1, CD4, TUB, SPEF1, SFN, UBP1, NDST1, MARK4, LASP1, ARHGEF12, ERMAP, INS-IGF2, TEAD1, IGF2, CMKLR1, ZNF76, TLN2, IGF1, GPC6,
AADACL3, UBALD1, IP6K2, UPF1, PLA2G5, KCNN3, RAVER1, SYNPO2, PTPN3, EIF4EBP2, CILK1, TMEM242, DICER1, SEC61A1, ARRB1, FAM168B, FAF2, CEP63, AQP4, KLHL3, DLL4, MTF1, LCOR, PAIP2B, SHOX2,
PSME3IP1, ZYG11B, DHDDS, RAB6B, SETD7, ATG14, ITPRIPL2, DNAJC18, EIF4E3, CD2BP2, GFAP, MLEC, ZDHHC9, PTPRT, DCC, SLC31A1, PLEKHA6, CAVIN1, CHD5, PI15, LRRC10B, KCNA1, BTRC, GLDN, PLXNA1,
HIF1AN, AAK1, ADCY1, UNC13A, ARHGAP26, TET3, E2F2, EFR3B, MTHFR, NFAM1
